Presbycusis
Rattus norvegicus, Rat Genome Database disease ontology annotations

Gradual bilateral hearing loss associated with aging that is due to progressive degeneration of cochlear structures and central auditory pathways. Hearing loss usually begins with the high frequencies then progresses to sounds of middle and low frequencies.

Identifier: DOID:9000307
Synonyms: age-related hearing impairment; Age-related hearing loss; ARHL; Presbyacusia; Presbycuses; Senile deafness
Parent terms: is a sensorineural hearing loss; is a Diseases of the Aged
Evidence codes: IEP expression pattern; ISO sequence orthology

Genes annotated directly (20):
- Actg1 (actin, gamma 1): ISO from GAD PMID:15118671
- Actg1l1 (actin, gamma 1 like 1): ISO from GAD PMID:15118671
- Aqp4 (aquaporin 4): severity, ISO PMID:19070604
- Bdnf (brain-derived neurotrophic factor): IEP PMID:17168119
- Cacna1d (calcium voltage-gated channel subunit alpha1 D): ISO PMID:23470431
- Cat (catalase): ISO PMID:11678164
- Cdh23 (cadherin-related 23): ISO PMID:12910270
- Edn1 (endothelin 1): susceptibility, ISO PMID:19358249
- Gstm1 (glutathione S-transferase mu 1): susceptibility, ISO PMID:17513527
- Gstt1 (glutathione S-transferase theta 1): susceptibility, ISO PMID:22965834
- Hspb1 (heat shock protein family B (small) member 1): ISO PMID:24587312
- Il1r2 (interleukin 1 receptor type 2): ISO PMID:22652460
- Nat2 (N-acetyltransferase 2): susceptibility, ISO PMID:16369173
- Polg (DNA polymerase gamma, catalytic subunit): ISO PMID:21664445
- Sirt3 (sirtuin 3): IEP PMID:24505357
- Slc26a5 (solute carrier family 26 member 5): IEP PMID:19111601
- Sod1 (superoxide dismutase 1): ISO PMID:11678164 | severity, ISO PMID:10464373
- Sod2 (superoxide dismutase 2): IEP PMID:24505357
- Tbc1d24 (TBC1 domain family, member 24): ISO PMID:24729539
- Tyr (tyrosinase): onset, ISO PMID:19141317 | treatment, ISO PMID:19843244

Shown not to apply (3):
- Cdh23 : no association, ISO PMID:22581638
- Gstm1 : no association, ISO PMID:15891640
- Gstt1 : no association, ISO PMID:15891640
